# LYMPHOMA CELL

Organism: Homo sapiens
Source: Enrichr library TISSUES Curated 2025
Set type: genes or proteins expressed in a tissue or cell type
Resource: https://tissues.jensenlab.org/Search

Genes (204):
ACE2, ACSL1, ACTG1, ACTL8, ADA, AKAP8L, AKR1B1, ALG9, ALPL, ALYREF, ANP32A, APOBEC3G, ARL8B, ATP5F1A, ATP5F1B, ATP6V1H, AURKAIP1, AXIN1, BCL10, CALM2, CANX, CAPNS1, CCDC186, CCNT1, CCT2,
CCT4, CCT8, CD180, CD40, CD74, CISD2, CLEC2A, CLIC1, COA3, CORO7-PAM16, CPEB4, CSE1L, CXCL2, CXCL3, CYFIP1, DAD1, DNAAF5, DNAJC19, DNAJC5, EEF1A1, EEF1D, EEF1G, EHMT2, EMC3, ENO1,
EPCAM, ESYT1, F2RL3, FANCI, FARSA, FASN, FCRLA, FCRLB, FIS1, GAPT, GBP5, GCN1, GCSAM, GIMAP4, GIMAP5, GLRX3, GNB1, GNPDA1, H4C15, HBEGF, HCLS1, HNRNPF, HSD17B11, HSD17B12, HSPD1,
HSPE1, IKZF3, IL10RA, IL1B, ILDR1, ILF3, IMMT, IPO4, IPO9, IRAG2, ITGA6, JAKMIP2, KHSRP, KPNB1, LAMTOR1, LDHA, LRPPRC, LRR1, LSM8, MAPRE1, MED18, MLEC, MTCH2, MYL6, NCF2,
NEDD9, NFATC1, NLRP12, NPM1, NPM3, NTMT1, OAZ1, PA2G4, PABPN1, PAICS, PAK4, PCSK7, PCYOX1, PDCD11, PDIA6, PHB1, PHGDH, PHLPP1, PKM, PLA2G7, PMP22, POLR2H, POTEF, POU2AF1, POU2F1,
POU2F2, PPP3CC, PRPF40A, PRXL2A, PSMD11, PSMD5, PSME2, RAB11A, RAB14, RAB1B, RAB21, RAB43, RACK1, RBBP4, RELT, RPL37, RPL4, RPS24, RPS5, RPSA, SARNP, SEPSECS, SERBP1, SF3A3, SFXN1,
SLC19A1, SLC25A11, SLC25A4, SLC25A5, SLC25A6, SLC3A2, SLC7A1, SNRPA, SNTB1, SOCS1, SOCS2, SOCS3, SP100, SRSF2, STIP1, STOML2, SYCE2, SYCP2, SYNGR2, TAOK3, TCF7, TCF7L1, TCL1B, TIMM50, TMED9,
TNFRSF13C, TOMM22, TOR3A, TPM3, TPP2, TRAF1, TRAF3, U2AF1, ULBP1, UST, VAMP7, VDAC1, VDAC2, VEZF1, VIM, VPS72, WASF2, WBP1L, WIPI2, XPO1, XPO5, XPO7, XPOT, YARS1, YWHAE,
YWHAQ, YWHAZ, ZNF593, ZNF701
